GO term: cotyledon vascular tissue pattern formation
Species: Arabidopsis thaliana
Database: Gene Ontology annotations
Description: Vascular tissue pattern formation as it occurs in the cotyledon of vascular plants.
Identifier: GO:0010588
Parent terms: is a xylem and phloem pattern formation; part of cotyledon morphogenesis
Aspect: biological process
Evidence codes: IDA direct assay; IEA electronic annotation; IGI genetic interaction; IMP mutant phenotype

Genes annotated directly (19):
- ABCG11 (white-brown complex-like protein): acts upstream of or within, IGI with ABCG14, ABCG9 PMID:24112720; IMP PMID:24112720
- ABCG14 (ATP-binding cassette 14): acts upstream of or within, IGI with ABCG11, ABCG9 PMID:24112720; IGI with ABCG9 PMID:24112720; IMP PMID:24112720
- ABCG9 (ABC-2 type transporter family protein): acts upstream of or within, IGI with ABCG11, ABCG14 PMID:24112720; IGI with ABCG14 PMID:24112720; IMP PMID:24112720
- AT2G32280 (GPI inositol-deacylase C, putative (DUF1218)): acts upstream of or within, IMP PMID:25149602
- AT5G19730 (Pectin lyase-like superfamily protein): involved in, IDA PMID:35265095
- AT5G22720 (F-box/FBD/LRR protein): acts upstream of or within, IMP PMID:26901782
- CVP2 (DNAse I-like superfamily protein): acts upstream of or within, IMP PMID:15100402
- DOT1 (Glycine-rich protein family): acts upstream of or within, IMP PMID:18643975
- DOT2 (SART-1 family): acts upstream of or within, IMP PMID:18643975
- DOT3 (Phototropic-responsive NPH3 family protein): acts upstream of or within, IMP PMID:18643975
- DOT4 (Pentatricopeptide repeat (PPR) superfamily protein): acts upstream of or within, IMP PMID:18643975
- DOT5 (C2H2-like zinc finger protein): acts upstream of or within, IMP PMID:18643975
- IAA20 (indole-3-acetic acid inducible 20): acts upstream of or within, IMP PMID:18298415
- LAX2 (uncharacterized protein): acts upstream of or within, IMP PMID:22773749
- NUC-L1 (nucleolin like 1): acts upstream of or within, IMP PMID:17369435
- OPS (LOW protein: UPF0503-like protein, putative (DUF740)): acts upstream of or within, IMP PMID:22395740; IGI with AT2G32280 PMID:25149602
- TAA1 (uncharacterized protein): acts upstream of or within, IGI with TAR1, TAR2 PMID:18394997 | involved in, IEA
- TAR1 (tryptophan aminotransferase related 1): acts upstream of or within, IGI with TAA1, TAR2 PMID:18394997 | involved in, IEA
- TAR2 (tryptophan aminotransferase related 2): acts upstream of or within, IGI with TAR1, TAA1 PMID:18394997
